Organism: Rattus norvegicus
Source: Rat Genome Database disease ontology annotations
Evidence codes: ISO sequence orthology

Genes annotated directly (1):
- Ndufb3 (NADH:ubiquinone oxidoreductase subunit B3): ISO from OMIM; ISO from ClinVar PMID:22277967

Disease: nuclear type mitochondrial complex I deficiency 25
A nuclear type mitochondrial complex I deficiency that has material basis in homozygous and compound heterozygous mutation in the NDUFB3 gene on chromosome 2q33.1.
Identifier: DOID:0112067
Synonyms: MC1DN25
Parent terms: is a autosomal recessive disease; is a nuclear type mitochondrial complex I deficiency
